Organism: Saccharomyces cerevisiae S288C
Source: Alliance of Genome Resources disease annotations
Evidence codes: IEA electronic annotation

Associated genes (1):
- YHC3 (amino acid transporter YHC3): implicated via orthology, IEA based on Cln3 (Dme)

Disease: neuronal ceroid lipofuscinosis 1
A neuronal ceroid lipofuscinosis that is characterized by variable age of onset of symptoms (progressive dementia, seizures, and progressive visual failure) and lipopigment pattern of granular osmiophilic deposits, and has material basis in homozygous or compound heterozygous mutation in the PPT1 gene on chromosome 1p34.
Identifier: DOID:0110721
Synonyms: CLN1; INCL; infantile neuronal ceroid lipofuscinosis (INCL); neuronal ceroid lipofuscinosis 1, infantile; neuronal ceroid lipofuscinosis 1, variable age of onset; neuronal ceroid lipofuscinosis, infantile
Parent terms: is a autosomal recessive disease; is a neuronal ceroid lipofuscinosis
